Disease: platelet storage pool deficiency
Species: Mus musculus
Database: Rat Genome Database disease ontology annotations
Description: Disorder characterized by a decrease or lack of platelet dense bodies in which the releasable pool of adenine nucleotides and 5HT are normally stored.
Identifier: DOID:2223
Synonyms: Acquired Storage Pool Disease; dense body defect; Familial Platelet Storage Pool Disease; platelet dense granule deficiency; Platelet granule deficiency disorder; platelet storage pool defect
Parent terms: is a blood platelet disease
Child terms with annotated genes: Hermansky-Pudlak syndrome (21)
Evidence codes: IAGP association of genotype and phenotype; ISO sequence orthology

Genes annotated directly (3):
- Gfi1b (growth factor independent 1B): ISO from ClinVar PMID:25741868
- Hps6 (HPS6, biogenesis of lysosomal organelles complex 2 subunit 3): ISO from ClinVar PMID:19843503
- Runx1 (runt related transcription factor 1): ISO from ClinVar PMID:25741868

Genes annotated directly: IAGP from MouseDO (14):
Lyst Hps4 Dock7 Hps1 Ap3d1 Hps3 Ap3b1 Rab27a Hps5 Rab27b Bloc1s6 Bloc1s5 Dtnbp1 Slc7a11

Further genes annotated to more specific terms (9):
Kxd1, Cxcr4, Vps33a, Etv6, Rabggta, Rab38, Bloc1s4, Bloc1s3, Ccl5
